Gene set: mitotic sister chromatid cohesion (GO:0007064)
Species: Caenorhabditis elegans
Database: WormEnrichr library GO Biological Process AutoRIF
Set type: genes linked to the term through PubMed papers that mention both

Genes (17):
him-3, scc-3, rec-8, smc-3, wapl-1, scc-1, coh-3, dpy-28, sep-1, air-2, gsp-1, sgo-1, coh-1, gsp-2, htp-3, rad-51, lab-1
